Organism: Mus musculus
Source: Rat Genome Database disease ontology annotations
Evidence codes: IAGP association of genotype and phenotype; ISO sequence orthology

Genes annotated directly (1):
- Cfh (complement component factor h): IAGP from MouseDO; ISO from CTD; ISO from OMIM; 1 more

Disease: age related macular degeneration 4
An age related macular degeneration conferred by variation in the CFH gene on chromosome 1q31.
Identifier: DOID:0110017
Synonyms: ARMD4
Parent terms: is a age related macular degeneration
